Organism: Homo sapiens
Source: KEA3, The Kinase Library library
Content: substrates predicted from peptide-array kinase motifs

Predicted substrates (867):
AATF, ABCC4, ABCC5, ABI1, ABI2, ABL1, ABR, ACACA, ACAP1, ACIN1, ACSS2, ACTN1, ACTN2, ACTN3, ACTN4, ADAM10, ADAM22, ADCY2, ADCY9, ADD1, ADRA1D, ADRA2A, AEBP2, AFAP1, AFAP1L1,
AFDN, AFF1, AGL, AGPS, AHNAK, AKAP12, AKAP13, AKAP17A, AKAP6, AKAP8, ALDOA, ALDOB, ALDOC, ALYREF, AMER1, AMOTL2, ANKS4B, ANO6, ANXA2, ANXA6, AP2B1, APC, APLP2, APTX, AQP9,
ARAF, ARFGAP2, ARFGEF1, ARFGEF2, ARHGAP11A, ARHGAP17, ARHGAP18, ARHGAP21, ARHGAP25, ARHGAP35, ARHGAP45, ARHGDIA, ARHGEF19, ARHGEF26, ARHGEF40, ARHGEF5, ARID4A, ARPC5, ARVCF, ASAP1, ASXL2, ATF6, ATF7IP, ATP5IF1, ATP8B1,
ATRX, ATXN2, ATXN2L, ATXN7, BAG6, BAIAP2, BAIAP2L1, BANK1, BARD1, BCAR3, BCCIP, BCL11B, BCL9L, BCLAF1, BCR, BDP1, BICD1, BICD2, BIN1, BIRC5, BIVM-ERCC5, BLM, BORA, BRAF, BUD13,
CABIN1, CACNA1H, CAMSAP1, CAMSAP2, CAPN1, CAPZB, CARD9, CASC3, CASKIN2, CASP3, CASP7, CASS4, CBX3, CBX4, CBX8, CCDC85C, CCDC88A, CCM2L, CCN1, CD2AP, CD36, CD7, CD99L2, CDC25A, CDC25C,
CDC42EP1, CDC7, CDCA2, CDCA3, CDCA7, CDK1, CDK11A, CDK11B, CDK12, CDK16, CDK17, CDK5, CDR2L, CEBPZ, CEP170B, CFAP410, CFL1, CGN, CHAF1B, CHAMP1, CHCHD3, CHD1, CHEK2, CHRM1, CLASP1,
CLCC1, CLDN18, CLIP1, CLK2, CLK3, CLTC, COBLL1, COIL, COL17A1, COPS7A, CORO1A, CRACDL, CREBBP, CRIP1, CRIP2, CROCC, CSMD3, CSNK2B, CSRP2, CTNNA1, CTNND1, CUL4B, CYBA, CYFIP1, CYP2E1,
CYS1, CYTH2, DAPK3, DAPP1, DDX1, DDX11, DDX17, DDX24, DDX46, DDX5, DEF6, DENND1A, DENND1C, DGKG, DHX15, DIP2B, DKC1, DLG4, DLG5, DNAJC1, DOCK10, DOCK7, DOCK9, DPYSL3, DRD2,
DRD3, DROSHA, DSP, DST, DUSP10, DUSP11, DVL3, DYNC1LI1, E2F4, E4F1, EDNRA, EEF1G, EFNB3, EGFR, EHBP1, EHD2, EHD4, EIF2AK2, EIF2AK4, EIF3A, EIF4G1, ELF1, ELFN1, ELMO2, EMC2,
ENAH, ENSA, EPB41L2, EPB41L4A, EPS8, EPS8L1, EPS8L2, ERBB2, ERBB4, ERCC5, ERRFI1, EVI2A, EXOC1, EXOSC5, EZH2, EZR, F11R, FAM117B, FAM241B, FBXW7, FCER1G, FCGR2A, FEN1, FGA, FGD3,
FGD5, FGF1, FGG, FHDC1, FHOD1, FIP1L1, FMNL2, FNBP1, FOXJ2, FOXO1, FOXO3, FOXO4, FRAS1, FRMD4B, FRYL, FSCN1, FTSJ1, FXN, FXR2, FXYD1, FYN, GAB1, GAL, GANAB, GAREM1,
GARRE1, GARS1, GDI2, GFPT1, GIGYF2, GIMAP1-GIMAP5, GIPC1, GIT1, GIT2, GJA1, GMIP, GMPS, GPR37, GPRC5B, GPRIN3, GSDME, GSK3A, GTF2E2, GTF2IRD1, GULP1, H1-2, H1-4, HABP4, HADHA, HAUS8,
HDLBP, HECTD1, HERC2, HIVEP2, HLA-A, HMBOX1, HNRNPA0, HNRNPA1, HNRNPA2B1, HNRNPA3, HNRNPF, HNRNPH3, HNRNPL, HNRNPUL1, HRAS, HRH1, HS6ST2, HSPA5, HSPB8, IDH2, IFRD1, ILF3, ILK, INCENP, INF2,
IRF3, IRS1, IRS2, IRS4, ITCH, ITGB4, IWS1, JAG1, JPT2, JUN, JUNB, JUP, KALRN, KAT7, KCNA5, KCNAB2, KCNH2, KCNJ12, KCNJ8, KCNQ2, KCNQ3, KDM1A, KHDRBS1, KIAA1549L, KIAA1671,
KIF14, KIF2C, KIF3A, KIFC1, KLF10, KMT2A, KMT2B, KMT2D, KPNA2, KPNA3, KSR1, KTN1, LARP1, LATS1, LIG3, LIMK2, LIX1L, LMBRD2, LMCD1, LMNA, LNX1, LPP, LRCH1, LRCH2, LRRC8D,
LRRK2, LSG1, LSM1, MACROH2A2, MADD, MAP1LC3B, MAP1S, MAP2, MAP2K1, MAP3K11, MAP3K21, MAP3K3, MAP3K4, MAP3K7, MAP4K2, MAP4K3, MAP7, MAP7D1, MAP7D3, MAPK15, MAPT, MARCKS, MARCKSL1, MARS1, MARVELD2,
MATR3, MBP, MCM3AP, MDM4, MED12, MED29, MEPCE, MET, METAP2, MEX3D, MFSD2B, MICAL1, MICALL1, MISP3, MKI67, MMP14, MNAT1, MOB1A, MOB1B, MOB3A, MORC3, MORF4L2, MPHOSPH8, MPRIP, MRE11,
MRTFB, MSH6, MSL2, MSL3, MSL3B, MSN, MSX2, MTCL2, MTF2, MTMR10, MTSS1, MTSS2, MUC1, MVB12A, MYCT1, MYH1, MYH13, MYH2, MYH7, MYH9, MYL9, MYO18A, MYO1E, MYO1F, MYOD1,
MZF1, NACA, NAT10, NAV1, NAV2, NAV3, NBR1, NCAPH, NCKAP5, NDE1, NEB, NEO1, NES, NF1, NF2, NFATC1, NFIX, NHERF1, NHSL1, NHSL3, NIFK, NIPBL, NLGN4X, NOLC1, NONO,
NOP2, NOP56, NOP58, NOS3, NOSIP, NOTCH2, NOXO1, NPM1, NRAS, NRF1, NSD1, NSD2, NUFIP2, NUMA1, NUMB, NUMBL, NUP133, NVL, OGG1, OSBPL11, OSBPL9, OTUD4, OTUD7B, PA2G4, PABPC1,
PABPC1L2A, PABPC1L2B, PABPC3, PABPC4, PABPN1, PACSIN2, PAK4, PAK6, PALM2AKAP2, PARD3, PARD6G, PARVA, PARVB, PATJ, PCDH7, PCM1, PCNP, PDCD11, PDGFRA, PEAR1, PEBP1, PEG3, PFKFB2, PFKP, PGAM1,
PGAM2, PGK1, PGK2, PGM1, PHACTR3, PHF12, PHF2, PHF20, PHIP, PHLDB1, PI4KA, PICK1, PIMREG, PIP4K2A, PITPNA, PITPNB, PJA2, PKMYT1, PKN1, PKP1, PKP3, PLCH1, PLD1, PLEKHA5, PLEKHA7,
PLEKHG1, PLEKHH1, PLK1, PLK3, PLK4, PLXNB1, PNP, PODXL2, POF1B, POLR1G, POM121C, PPFIBP1, PPFIBP2, PPHLN1, PPIA, PPM1G, PPM1H, PPP1R12A, PPP1R13B, PPP1R13L, PPP1R18, PRAG1, PRAM1, PRDX1, PRICKLE1,
PRKACA, PRKACB, PRKACG, PRKAR2B, PRKCD, PRKCQ, PRLR, PRP4K, PRR5L, PRRC2A, PRRC2B, PRRC2C, PRRT3, PTDSS1, PTGDR2, PTGES3, PTK2B, PTP4A1, PTP4A2, PTPN18, PTPN6, PUM1, PUM2, PYGO2, PYM1,
QKI, RAB1A, RAB1B, RAB23, RAB25, RAB35, RAB3A, RAB3B, RAB3C, RAB3D, RAB40C, RAB44, RAB7A, RAB8A, RAB8B, RACGAP1, RACK1, RAF1, RAI1, RALA, RALGAPA2, RANBP2, RANGAP1, RAP1GAP, RAPH1,
RASA1, RASGEF1A, RASSF1, RASSF8, RB1, RBL1, RBM25, RC3H2, RDX, REEP3, RELB, REPS1, RESF1, REV3L, REXO1, RGL2, RGPD1, RGPD2, RGPD3, RGPD4, RGPD5, RGPD6, RGPD8, RHBDD1, RHOB,
RICTOR, RIF1, RIGI, RIN2, RING1, RIPK3, RNF169, RP2, RPL32, RPL4, RPP38, RPRD1B, RPS20, RPS27, RPS27L, RPS3A, RRAS, RRP1, RRP15, RRP1B, RSL1D1, RSRC1, S1PR1, SAC3D1, SACK1H,
SAFB, SAMD9L, SCAF11, SCAMP4, SCARF2, SCD, SCEL, SCN1A, SCN5A, SCRIB, SEC62, SENP1, SETD1B, SETD2, SF3A1, SF3B1, SGIP1, SH2D4A, SH3KBP1, SH3RF2, SHANK3, SHB, SHC1, SHOC2, SHROOM3,
SLC12A5, SLC25A11, SLC2A13, SLC30A1, SLC39A10, SLC44A2, SLC45A4, SLC4A4, SLC6A3, SLC6A4, SLK, SLTM, SMAP1, SMN1, SMN2, SNRK, SNRPA1, SOCS6, SORBS3, SPCS2, SPEG, SPEN, SPN, SPRY2, SRC,
SRCAP, SRGAP2, SRI, SRRM2, SRSF11, SRSF2, SRSF4, SRSF7, SSB, SSH2, STAU2, STIM1, STK10, STK26, STK3, STK38, STK39, STK4, STON2, STRN3, STRN4, STX4, STXBP5L, STYX, SUCLG1,
SUDS3, SUPT16H, SYBU, SYDE1, SYK, SYNE2, SYNPO2, SYNRG, SYT6, TACC2, TAMALIN, TAOK1, TAOK2, TARS1, TBC1D1, TBC1D10C, TBC1D3, TCEAL1, TCF3, TCP11L1, TECR, TGM1, THEMIS2, THRAP3, TIAM2,
TICRR, TJP1, TJP3, TLK2, TLN1, TLN2, TMEM115, TMEM169, TMEM245, TMUB1, TNFRSF4, TNNI3, TNRC6B, TNRC6C, TNS1, TNS2, TOR4A, TP53, TPD52L2, TRAF2, TRIM29, TRIM9, TRIOBP, TRIP10, TRIP12,
TRMO, TRPC1, TRPC6, TRPM7, TRPV6, TSC22D4, TSN, TTC7A, TTF1, TTN, TUBA1A, TUBA1B, TUBA1C, TUBA3C, TUBA3D, TUBA3E, TUT7, UBASH3B, UBE2E1, UBE2I, UBE2O, UFD1, UFL1, UHRF1, UNK,
UPK3BL1, USP15, USP22, USP24, USP32, USP43, USP6, UTP15, VDAC2, VEPH1, VHL, VPS13D, VRK1, VTN, WDR11, WIPF1, WIPF2, WNK1, WTIP, WWC3, XRCC1, XRCC6, YBX3, ZAP70, ZBTB16,
ZC3H12A, ZC3H18, ZCCHC24, ZCCHC7, ZDHHC18, ZDHHC8, ZFP62, ZFYVE26, ZNF148, ZNF318, ZNF592, ZNF608, ZNF638, ZNF687, ZNF696, ZNF830, ZRSR2

Kinase: TAO3
